TM7SF2
Homo sapiens, miEAA, miRTarBase mature

microRNAs (2):
hsa-miR-193b-3p, hsa-miR-335-5p
